Disease: Cerebrovascular accident
Species: Homo sapiens
Database: DisGeNET, curated associations
UMLS: C0038454
Class: Disease or Syndrome

Associated genes (62):
- ACE (angiotensin I converting enzyme): score 0.60; CTD; 1 papers
- TNF (tumor necrosis factor): score 0.60; CTD; 1 papers
- ITGB3 (integrin subunit beta 3): score 0.59; CTD; 1 papers
- ICAM1 (intercellular adhesion molecule 1): score 0.57; CTD; 1 papers
- ITGA2B (integrin subunit alpha 2b): score 0.57; CTD; 1 papers
- NOS2 (nitric oxide synthase 2): score 0.56; CTD; 1 papers
- EDNRA (endothelin receptor type A): score 0.51; CTD; 1 papers
- COL4A1 (collagen type IV alpha 1 chain): score 0.50; GENOMICS_ENGLAND; 1 papers
- CST3 (cystatin C): score 0.50; GENOMICS_ENGLAND; 0 papers
- F2 (coagulation factor II, thrombin): score 0.50; CTD; 1 papers
- F5 (coagulation factor V): score 0.50; CTD; 1 papers
- LPA (lipoprotein(a)): score 0.50; CTD; 1 papers
- MTHFR (methylenetetrahydrofolate reductase): score 0.50; CTD; 3 papers
- NOTCH3 (notch receptor 3): score 0.50; GENOMICS_ENGLAND; 1 papers
- HDAC9 (histone deacetylase 9): score 0.50; CTD; 1 papers
- APP (amyloid beta precursor protein): score 0.49; GENOMICS_ENGLAND; 1 papers
- ZFHX3 (zinc finger homeobox 3): score 0.48; CTD; 1 papers
- CASZ1 (castor zinc finger 1): score 0.44; CTD; 1 papers
- ABO (ABO, alpha 1-3-N-acetylgalactosaminyltransferase and alpha 1-3-galactosyltransferase): score 0.43; CTD; 1 papers
- SH2B3 (SH2B adaptor protein 3): score 0.41; CTD; 1 papers
- ALB (albumin): score 0.40; CTD; 4 papers
- CDK6 (cyclin dependent kinase 6): score 0.40; CTD; 1 papers
- EDN1 (endothelin 1): score 0.40; CTD; 1 papers
- GLA (galactosidase alpha): score 0.40; GENOMICS_ENGLAND; 1 papers
- IL1B (interleukin 1 beta): score 0.40; CTD; 1 papers
- IL1RN (interleukin 1 receptor antagonist): score 0.40; CTD; 1 papers
- IL6 (interleukin 6): score 0.40; CTD; 1 papers
- KCNK3 (potassium two pore domain channel subfamily K member 3): score 0.40; CTD; 1 papers
- PDE3A (phosphodiesterase 3A): score 0.40; CTD; 1 papers
- PLAT (plasminogen activator, tissue type): score 0.40; CTD; 58 papers
- PTGS2 (prostaglandin-endoperoxide synthase 2): score 0.40; CTD; 1 papers
- WNT2B (Wnt family member 2B): score 0.40; CTD; 1 papers
- PLA2G7 (phospholipase A2 group VII): score 0.40; CTD; 1 papers
- LRCH1 (leucine rich repeats and calponin homology domain containing 1): score 0.40; CTD; 1 papers
- APOA1 (apolipoprotein A1): score 0.38; CTD; 1 papers
- PITX2 (paired like homeodomain 2): score 0.37; CTD; 1 papers
- UCP2 (uncoupling protein 2): score 0.37; CTD; 1 papers
- VKORC1 (vitamin K epoxide reductase complex subunit 1): score 0.37; CTD; 1 papers
- SOD1 (superoxide dismutase 1): score 0.35; CTD; 1 papers
- TGFB1 (transforming growth factor beta 1): score 0.35; CTD; 1 papers
- MMP12 (matrix metallopeptidase 12): score 0.33; CTD; 1 papers
- FGA (fibrinogen alpha chain): score 0.32; CTD; 1 papers
- COL3A1 (collagen type III alpha 1 chain): score 0.31; GENOMICS_ENGLAND; 1 papers
- NKX2-5 (NK2 homeobox 5): score 0.31; CTD; 1 papers
- FOXF2 (forkhead box F2): score 0.31; CTD; 1 papers
- FOXC1 (forkhead box C1): score 0.31; GENOMICS_ENGLAND; 1 papers
- CXCR3 (C-X-C motif chemokine receptor 3): score 0.31; CTD; 1 papers
- PLAU (plasminogen activator, urokinase): score 0.31; CTD; 1 papers
- RGS7 (regulator of G protein signaling 7): score 0.31; CTD; 1 papers
- TSPAN2 (tetraspanin 2): score 0.31; CTD; 1 papers
- ANK2 (ankyrin 2): score 0.30; CTD; 1 papers
- HTR4 (5-hydroxytryptamine receptor 4): score 0.30; CTD; 1 papers
- IRF1 (interferon regulatory factor 1): score 0.30; CTD; 1 papers
- ITGAV (integrin subunit alpha V): score 0.30; CTD; 1 papers
- PRKAA2 (protein kinase AMP-activated catalytic subunit alpha 2): score 0.30; CTD; 1 papers
- TBX3 (T-box transcription factor 3): score 0.30; CTD; 1 papers
- ITM2B (integral membrane protein 2B): score 0.30; GENOMICS_ENGLAND; 1 papers
- SH3PXD2A (SH3 and PX domains 2A): score 0.30; CTD; 1 papers
- PRPF8 (pre-mRNA processing factor 8): score 0.30; CTD; 1 papers
- ZCCHC14 (zinc finger CCHC-type containing 14): score 0.30; CTD; 1 papers
- SMOX (spermine oxidase): score 0.30; CTD; 1 papers
- PAOX (polyamine oxidase): score 0.30; CTD; 1 papers
